Relations of Homo sapiens EXOSC2 in MSigDB transcription factor motif sets, through Pathway Commons

EXOSC2 has its expression controlled by NF1; NRF1; SOX5.